# cellular response to starvation

Organism: Schizosaccharomyces pombe
Source: Gene Ontology annotations
Aspect: biological process
Evidence codes: IBA biological aspect of ancestor; NAS non-traceable author statement

Any process that results in a change in state or activity of a cell (in terms of movement, secretion, enzyme production, gene expression, etc.) as a result of deprivation of nourishment.

Genes annotated directly (5):
- bit61 (Protor homolog, Bit61): involved in, NAS PMID:22645648
- sin1 (MAP kinase-interacting protein Sin1): involved in, NAS PMID:22645648
- ste20 (target of rapamycin complex 2 subunit ste20): involved in, NAS PMID:22645648
- tor1 (TORC2 serine/threonine protein kinase Tor1): involved in, NAS PMID:22645648
- wat1 (TOR complex subunit Wat1): involved in, NAS PMID:22645648

Genes annotated directly: involved in, IBA (8):
atg14 gtr1 gtr2 mip1 pho7 shk1 shk2 vps41

Complexes and other annotated entities (1):
- TORC2 serine/threonine protein kinase complex: involved in, NAS PMID:22645648

Further genes annotated to more specific terms (31):
atg11, atg5, atg6, atg7, atg8, cbs2, cgs1, fbp1, fio1, fra2, frp1, frp2, gcn1, gcn2, gir2, igo1, npr2, npr3, pho1, ppk18, psr1, reg1, sds23, sea3, seh1,
shu1, sib1, sib2, SPOM_SPAC25B8.09, ssp1, yih1

Identifier: GO:0009267
Parent terms: is a cellular response to nutrient levels; is a cellular response to stress; is a response to starvation
Child terms with annotated genes: cellular response to nitrogen starvation (7); cellular response to iron ion starvation (7); cellular response to phosphate starvation (2); cellular response to amino acid starvation (10); cellular response to glucose starvation (6)
